Organism: Homo sapiens
Source: ChEA3, ENCODE ChIP-seq library
Content: genes bound by the factor in one ENCODE ChIP-seq experiment

Putative targets (1852):
AAAS, AARS2, AASDH, ABAT, ABCA11P, ABCA17P, ABHD3, ABHD5, ABI1, ABLIM3, ABRAXAS2, ACAA1, ACAD9, ACADS, ACAT1, ACBD5, ACBD7, ACLY, ACP1, ACSF3, ACSL3, ACSM3, ACSM5, ACTL6A, ADHFE1,
ADM, ADNP2, ADPRS, ADSS2, AGBL2, AGMAT, AGO1, AGPAT5, AHI1, AHI1-DT, AIMP2, AK4, AKAP3, AKAP6, AKR1A1, ALDH18A1, ALDH1B1, ALDH4A1, ALDOA, ALG12, ALG14, ALG5, ALKBH1, ALKBH2, ALKBH4,
AMBP, AMN1, ANAPC16, ANAPC2, ANGEL2, ANKRD12, ANKRD2, ANKRD26, ANKRD34A, ANKRD40, ANKRD45, ANKS4B, ANO3, ANP32B, ANTKMT, AP1B1, AP1M1, AP2M1, AP4B1, APBB2, APC, APH1A, API5, APLP2, APOA1,
APPBP2, APPL1, APPL2, APRT, AQR, AREL1, ARF4, ARF5, ARFGAP1, ARFGAP2, ARFIP1, ARG2, ARHGAP10, ARHGAP44, ARHGAP5, ARL16, ARL6IP5, ARL6IP6, ARMC1, ARMC10, ARMC3, ARPC1A, ARPC3, ARV1, ASAH2B,
ASB9, ASCC3, ASF1A, ASL, ASNSD1, ASPM, ASPSCR1, ATF6, ATF7IP2, ATG12, ATG16L1, ATG2A, ATG4C, ATG7, ATG9A, ATIC, ATN1, ATP13A1, ATP23, ATP2A2, ATP5IF1, ATP5MF, ATP5MF-PTCD1, ATP6V0A1, ATP6V0D1,
ATP6V0E2, ATP6V1G1, ATPAF1, ATR, ATRIP, B3GAT3, B3GLCT, B4GALNT1, BAG3, BAG4, BAIAP2L2, BAK1, BAMBI, BANF1, BATF2, BBS5, BBS7, BBS9, BCKDK, BCL2L1, BCL2L2, BCL2L2-PABPN1, BCRP2, BET1, BFAR,
BIRC5, BLOC1S1, BLOC1S6, BNIP3, BOLA3, BOLA3-DT, BPGM, BPNT2, BRIX1, BRMS1, BSN-DT, BST2, BTBD1, BTBD10, BTBD3, BTBD8, BTD, BTF3L4, BTG2, BTN3A1, BTN3A3, BUB1B, BUB3, BUD13, BYSL,
C1GALT1, C1GALT1C1, C1QBP, C1RL, C2CD5, C4BPA, CAB39L, CACYBP, CADPS2, CALB1, CALB2, CALR3, CAMK2N1, CAMLG, CAPSL, CAPZA2, CARD9, CARS2, CASTOR1, CAVIN1, CAVIN2, CBLL1, CBR4, CCDC117, CCDC127,
CCDC13, CCDC134, CCDC138, CCDC159, CCDC163, CCDC167, CCDC169, CCDC169-SOHLH2, CCDC22, CCDC25, CCDC28A, CCDC47, CCDC51, CCDC66, CCDC7, CCDC88A, CCDC89, CCNA2, CCNF, CCT3, CD274, CD2AP, CD46, CD47, CDA,
CDADC1, CDC20, CDC26, CDC27, CDCA5, CDH2, CDHR3, CDK1, CDKN1B, CDKN3, CDS2, CEACAM1, CENPW, CEP126, CEP164, CEP55, CEP57, CEP78, CERS4, CERS6, CES3, CETN3, CFAP184, CFAP263, CFAP57,
CGB1, CGB2, CHAC2, CHCHD10, CHCHD2, CHCHD3, CHCHD5, CHD6, CHIC2, CHMP1A, CHMP4C, CHN1, CHTF18, CHUK, CIAO1, CINP, CIPC, CKAP5, CKLF, CKLF-CMTM1, CLCN3, CLCN5, CLDN1, CLDND1, CLEC16A,
CLINT1, CLK1, CLTA, CLTC, CLU, CNBP, CNKSR3, CNOT10, CNPY4, CNTROB, COA5, COA7, COG3, COG6, COG8, COMMD1, COMMD2, COMMD8, COPB1, COPG1, COPS9, COQ5, COQ9, COX5A, COX6B1,
COX7A2, COXFA4, CPAP, CPD, CPE, CPNE1, CPSF2, CRBN, CREB1, CREBL2, CREBZF, CRLF3, CRTC2, CSNK2A1, CSRNP1, CSRNP2, CSTF2, CSTF3, CTDSP2, CTDSPL2, CTNNB1, CTNNBL1, CTNS, CTU2, CUEDC1,
CUEDC2, CUL2, CUTA, CUTC, CWC15, CWC25, CWF19L1, CYB561A3, CYB561D1, CYB5R5, CYP1A1, DAAM1, DAO, DBF4, DBNL, DCAF10, DCAF12, DCAF4, DCDC2B, DCP1B, DCUN1D5, DDB1, DDOST, DEAF1, DELE1,
DENND5B, DENND6B, DEPDC4, DEPDC7, DGAT1, DGAT2, DGCR2, DHCR24, DHDDS, DHFR, DHODH, DHX15, DIAPH1, DICER1-AS1, DLG4, DNAAF1, DNAAF2, DNAAF5, DNAH6, DNAH7, DNAH9, DNAJB6, DNAJC1, DNAJC25, DNAJC25-GNG10,
DNAJC9, DNAL4, DNASE2, DNMT3A, DNTTIP1, DNTTIP2, DOCK5, DOLPP1, DOP1A, DPH1, DPH6, DPH7, DPM3, DPY19L4, DRAM2, DRG2, DROSHA, DSCC1, DSN1, DTD1, DTNBP1, DTYMK, DUS4L, DUSP5, DVL2,
DYM, DYNC2I1, DYNC2I2, DYNC2LI1, DYNLRB2, DYNLT3, E4F1, ECD, EDC3, EDC4, EEF1B2, EEF1DP3, EEF1E1, EEF2, EEF2K, EEFSEC, EFCAB11, EFL1, EFNB1, EFR3B, EID2, EID2B, EIF2B3, EIF2D, EIF3G,
EIF3H, EIF3I, EIF3K, EIF4A1, EIF4EBP2, EIF4G3, EIPR1, ELAC1, ELL3, ELMOD3, ELOVL7, ELP4, EMC3, EMC4, EMC8, EME2, EML1, EMP2, ENOX2, ENTPD4, EP400P1, EPG5, EPHA2, EPM2AIP1, EPS8,
ERAP1, ERCC6, ERF, ERI2, ERICH1, ERICH6, ERLEC1, ERLIN2, ERMP1, ERO1A, ERV3-1, ESPL1, ESYT3, ETFDH, ETFRF1, ETV1, EVA1B, EVPLL, EXD2, EXO5, EXOC1, EXOC4, EXOC6B, EXOSC4, EXOSC5,
EYA3, EZR, F2, FABP1, FABP5, FABP5P3, FAF2, FAM133B, FAM149B1, FAM161A, FAM3C, FAM8A1, FANCL, FASTKD1, FASTKD4, FASTKD5, FBL, FBXL13, FBXL2, FBXL6, FBXL9P, FBXO16, FBXO22, FBXO24, FBXO28,
FBXO33, FBXO34, FBXW11, FBXW5, FBXW8, FBXW9, FDX2, FGD4, FGFBP3, FHOD1, FKBP3, FKBP7, FKTN, FLACC1, FLRT3, FN1, FOSL1, FOXO1, FOXRED1, FPGT, FPGT-TNNI3K, FTL, FTSJ1, FUCA1, GABARAPL2,
GABRE, GADD45B, GAK, GALK2, GALNT18, GANAB, GATA4, GATAD2A, GATC, GCC1, GCHFR, GDAP2, GEMIN4, GEMIN8, GFM1, GFM2, GFOD2, GFUS, GGACT, GHDC, GINS1, GINS4, GIPC2, GJB1, GLA,
GLB1, GLCCI1, GLI4, GLRX, GLRX3, GMFB, GNAI3, GNB1L, GNPDA2, GNPTG, GNS, GOLM2, GOLPH3L, GON4L, GORAB, GORASP1, GOSR1, GOSR2, GOT1, GOT2, GPATCH4, GPATCH8, GPBP1L1, GPCPD1, GPD1L,
GPHA2, GPKOW, GPR137B, GPSM2, GPX2, GPX4, GRHL1, GRPEL2, GRWD1, GSAP, GSR, GSTA4, GTF2A2, GTF2B, GTF2H3, GTPBP10, GTPBP4, GTSE1, GUSB, H1-10, H1-10-AS1, H1-5, H2AC17, H2AC21, H2AJ,
H2AZ2, H3-3B, H4C3, HAAO, HACD3, HACE1, HADH, HAUS1, HAUS2, HDAC3, HEATR1, HES6, HGS, HHEX, HIBADH, HIC1, HIF1A, HILPDA, HLA-H, HLF, HMGB3, HMGXB3, HMGXB4, HNRNPA1L2, HNRNPA3,
HNRNPH1, HNRNPM, HOGA1, HSBP1L1, HSD17B10, HSDL1, HSF2, HSP90AA1, HSPA2, HSPA9, HSPE1, HSPE1-MOB4, HTT-AS, HYKK, IDH3G, IER2, IER3IP1, IER5L, IFFO1, IFI30, IFIT1, IFNAR1, IFRD2, IFT122, IFT140,
IFT172, IFT81, IFT88, IGHMBP2, IKBKB, IKBKG, IL13RA2, INCA1, INO80B, INO80B-WBP1, INO80D, INPP4A, INPP5B, INPP5J, INSIG2, INTS11, INTU, IPMK, IPO11, IPO13, IPPK, IQCC, IQCH, IRAG1-AS1, IRF9,
ISCU, ISG15, ITCH, ITFG1, ITGB1BP1, JADE1, JADE2, JMJD6, JRK, JUNB, JUND, KBTBD7, KCNJ2, KCTD5, KDELR1, KDELR2, KDM3A, KDM4D, KIAA0319L, KIAA0753, KIAA1586, KIF23, KIF5B, KIF6, KIF9,
KIF9-AS1, KIFAP3, KIFBP, KIN, KIZ, KLF3-AS1, KLF5, KLHDC3, KLHDC4, KLHL11, KLHL18, KLHL21, KLHL24, KLHL25, KLHL27, KRCC1, KRI1, KRR1, KRT19, KRT8, KTI12, KXD1, KYAT1, L2HGDH, L3MBTL1,
LACTB2, LCMT2, LDHD, LEAP2, LEKR1, LETM1, LHPP, LIG4, LINC00261, LIPA, LLPH, LMBR1L, LMLN, LMTK2, LNPK, LONP2, LRBA, LRIG2, LRIG3, LRPAP1, LRRC14, LRRC40, LRRC57, LRRC8B, LRRC8E,
LRRCC1, LRRIQ1, LSM4, LSM6, LSM7, LTN1, LTO1, LTV1, LUC7L3, LUZP1, LUZP6, LYAR, LYPLA1, LYPLAL1, LZTFL1, MADD, MAFF, MAGEF1, MAGOHB, MAGT1, MAN1A1, MAN1A2, MAN1B1, MAN2B1, MAOB,
MAPKAP1, MAPT, MARCHF3, MARCHF8, MARVELD2, MAVS, MAX, MBIP, MBNL2, MCAT, MCEE, MCM4, MCPH1, MDP1, MEAK7, MECR, MED10, MED15, MED18, MED21, MED27, MED30, MED4, MED9, MEF2D,
MEGF10, MEIS2, MELK, MELTF, MERTK, MESD, METTL14, METTL15, METTL16, METTL18, METTL23, METTL27, METTL2A, METTL3, METTL5, METTL6, MFHAS1, MFN2, MFSD1, MFSD11, MFSD2A, MGAT4B, MIB2, MICALL2, MIEF1,
MIEN1, MIER3, MINDY1, MINK1, MIPEP, MIR107, MIR1538, MIR3178, MIR3191, MIR4449, MIR4515, MIR4522, MIR4687, MIR636, MIS18BP1, MIX23, MIXL1, MKRN1, MLH1, MLX, MMD, MMUT, MNAT1, MND1, MNMIP1,
MOCOS, MOCS2, MORF4L1, MORN2, MORN5, MPHOSPH10, MPHOSPH6, MPI, MRE11, MREG, MRM2, MRPL12, MRPL17, MRPL20, MRPL21, MRPL23-AS1, MRPL32, MRPL34, MRPL38, MRPL39, MRPL40, MRPL41, MRPL42, MRPL44, MRPL58,
MRPL9, MRPS10, MRPS21, MRPS22, MRPS23, MRPS25, MRPS31, MSH2, MSLN, MST1P2, MTERF2, MTF1, MTHFSD, MTMR14, MTMR4, MTPN, MTRF1, MTRR, MUL1, MX1, MXI1, MYBL2, MYCBP, MYL12A, MYL12B,
MYL6, MYO1E, MYO5C, MYSM1, MZT2B, NAA16, NAA25, NAA38, NADK2, NAF1, NAPA, NAPG, NARS1, NAT10, NAT14, NBPF3, NCBP1, NCKIPSD, NCOA3, NDFIP1, NDOR1, NDUFA1, NDUFA10, NDUFA6, NDUFA7,
NDUFA9, NDUFB4, NDUFB5, NDUFB6, NDUFB7, NDUFB9, NDUFS4, NDUFS5, NDUFS8, NECAP2, NEDD4, NEK5, NET1, NEU1, NEU4, NEURL2, NEURL3, NFATC2IP, NFXL1, NFYA, NGLY1, NHP2, NHSL1, NIFK, NKAPP1,
NKIRAS1, NKX3-1, NLE1, NLRC4, NLRX1, NME9, NMT1, NOAZFP, NOB1, NOC4L, NOL6, NOL8, NOL9, NOP14, NOP56, NOS1AP, NPHP1, NPHP4, NPM1, NPM3, NR1H2, NR1H4, NR2C1, NR4A2, NR4A3,
NRBF2, NRDC, NSDHL, NSMCE1, NSMCE2, NSMCE4A, NSUN3, NSUN6, NT5C, NT5DC3, NTAQ1, NTHL1, NUAK2, NUCLEOLIN, NUDCD2, NUDCD3, NUDT16, NUDT17, NUFIP1, NUMA1, NUP214, NUP43, NUP54, NUP58, NUP85,
NUP98, NUSAP1, OAS2, OAT, OAZ1, OCIAD1, ODF2, ODF2L, OFD1, OMA1, ORC3, ORC5, OSBP, OSCP1, OSGIN1, OSTM1, OTUB1, OTUD7B, OXNAD1, OXR1, P4HA1, PABIR1, PABIR3, PABPC1, PACC1,
PACRGL, PAFAH1B2, PAICS, PAIP2, PALS2, PAN2, PAQR3, PARK7, PARL, PARN, PARP10, PARS2, PAXBP1, PCBD2, PCCA, PCDHB2, PCK1, PCLAF, PCMTD1, PCNP, PCNX1, PCSK9, PDE3B, PDE4A, PDIA3,
PDIA5, PDIA6, PDK3, PDRG1, PDS5B, PEG3, PELI1, PEX11G, PEX12, PEX19, PEX5, PFAS, PGBD1, PGBD4, PHETA1, PHKG2, PHLDB2, PHOSPHO2, PHYH, PHYKPL, PI4K2A, PIBF1, PICK1, PIGF, PIGH,
PIGK, PIGL, PIGM, PIGP, PIGT, PIH1D2, PIK3C3, PIK3R2, PIK3R3, PIK3R4, PILRB, PIM3, PIMREG, PIP5K1A, PIPOX, PJA2, PKIA, PKMYT1, PLA2G15, PLCXD2, PLEKHA8, PLEKHF1, PLOD3, PLPBP, PLS1,
PLXNA2, PMPCA, PMS2P3, PNKP, PNMA1, PNPO, PNRC1, POC1A, POC5, POFUT3, POGLUT1, POLA2, POLD2, POLD3, POLDIP2, POLE4, POLG2, POLH, POLI, POLR1C, POLR1F, POLR2A, POLR2B, POLR2C, POLR2J3,
POLR3C, POLR3D, POM121, POMP, POMT1, POP4, POP5, PPIA, PPIF, PPIH, PPP1CC, PPP1R12B, PPP1R15A, PPP1R21, PPP1R35, PPP1R42, PPP1R8, PPP2CA, PPP6C, PPWD1, PQBP1, PRDM10, PRDX2, PRDX3, PRDX4,
PRDX6, PRECSIT, PRKAB2, PRKAR2A, PRKCG, PRKDC, PRMT7, PROC, PROZ, PRPF18, PRPF38A, PRPF4, PRPF8, PRPS1, PRXL2B, PSEN1, PSKH1, PSMA4, PSMA5, PSMA7, PSMB4, PSMC3IP, PSMC5, PSMD4, PSMD9,
PSME1, PTBP2, PTCD1, PTK2, PTPN18, PTPN23, PTPRS, PTPRU, PTRHD1, PUF60, PUS3, PVT1, PXK, PYCR2, PYGO2, QDPR, QSOX2, R3HCC1, RAB12, RAB23, RAB2B, RAB39B, RAB5C, RAB8A, RABGGTB,
RAD1, RAD18, RAD23B, RAD50, RAD51, RAD51B, RAD51C, RAD54L, RADIL, RALGAPB, RALGPS1, RANBP9, RAPGEF3, RARS2, RASA2, RB1, RBL1, RBM12, RBM17, RBM19, RBM22, RBM28, RBM3, RBM8A, RBMS1,
RCE1, RECQL, REEP4, RELN, RETREG3, RETSAT, RFC1, RFC3, RFESD, RFT1, RFXANK, RFXAP, RGS2, RGS9, RHBDD2, RHOA, RIDA, RIF1, RIGI, RILPL2, RIMKLA, RIT1, RLIM, RMDN1, RNASEH1,
RNASEH1-DT, RNF103, RNF123, RNF130, RNF141, RNF168, RNF169, RNF207, RNF216, RNF4, RNF8, RNPS1, RNU12, ROMO1, RP2, RP9P, RPL11, RPL18A, RPL24, RPL26L1, RPL27, RPL30, RPL34, RPL35A, RPL37,
RPL38, RPL41, RPL5, RPLP0, RPP40, RPS10, RPS10-NUDT3, RPS15, RPS16, RPS19, RPS27, RPS6, RPS6KB2, RPS6KC1, RPS7, RPTOR, RPUSD3, RRM1, RRN3, RRP12, RRP1B, RRP8, RSBN1, RSPH14, RSU1,
RTN4, RTN4IP1, RUFY2, RUNDC1, RUNDC3A, SAE1, SAFB2, SAMHD1, SAMM50, SAR1B, SARNP, SAT1, SAT2, SAXO2, SBDS, SBDSP1, SC5D, SCFD2, SCNM1, SCO2, SCRN2, SDAD1, SDC1, SDC2, SDF2,
SDF4, SDHAF1, SDHC, SEC13, SEC16A, SEC22A, SEC22B, SEC24A, SECISBP2L, SELENBP1, SELENOS, SEMA6A, SEMA7A, SENP2, SENP5, SENP6, SENP7, SEPTIN7P2, SERAC1, SERINC1, SERP1, SF1, SF3A1, SF3A3, SF3B2,
SF3B5, SFXN1, SGK3, SH3GLB1, SH3RF2, SHC1, SHCBP1, SHQ1, SIKE1, SIN3A, SIRT1, SIRT6, SKA1, SKIL, SLC17A9, SLC1A4, SLC1A5, SLC22A7, SLC25A16, SLC25A27, SLC25A29, SLC25A3, SLC25A5-AS1, SLC2A12, SLC2A6,
SLC30A5, SLC30A7, SLC31A2, SLC35A1, SLC35B4, SLC35D4, SLC35E3, SLC37A3, SLC38A7, SLC3A2, SLC4A8, SLC5A10, SLC5A6, SLC5A9, SLC7A11, SLC7A5P2, SLC7A6OS, SLU7, SMAD5, SMAD9, SMARCAL1, SMARCB1, SMC5, SMIM26, SMOC1,
SMPD2, SNAPC5, SNHG6, SNHG7, SNHG9, SNORD12B, SNRK, SNRNP200, SNRNP27, SNRNP40, SNRPA, SNRPD1, SNRPE, SNRPF, SNU13, SNX9, SOCS1, SOX2, SPAG5, SPAG8, SPATA4, SPATA7, SPC24, SPEF2, SPHK2,
SPICE1, SPNS1, SPPL2B, SPRY4, SPRYD4, SPRYD7, SPTY2D1, SRBD1, SREK1IP1, SRF, SRFBP1, SRP14, SRP19, SRRM3, SRSF1, SRSF11, SRSF3, SS18L2, SSNA1, SSR1, SSR3, SSU72, ST20-MTHFS, ST3GAL3, STAM,
STARD3NL, STAT1, STBD1, STK16, STK36, STK38L, STRADB, STX12, STX16, STX16-NPEPL1, STX18, STX7, STYXL1, SULT1C4, SUMO1, SUMO3, SUN1, SUPT3H, SUPT5H, SURF2, SWSAP1, SYAP1, SYBU, SYF2, SYMPK,
SYNCRIP, SYP, SYS1-DBNDD2, SYT2, SYTL1, SZT2, TAB1, TAF11, TAF13, TAF1C, TAF2, TAF5, TAF9B, TAMM41, TARBP1, TARDBP, TARS1, TATDN1, TATDN3, TBC1D12, TBC1D13, TBC1D15, TBC1D22A, TBCA, TBCEL,
TBK1, TBP, TCEA1, TCERG1, TCF12, TCTN2, TDP1, TDP2, TDRD3, TECR, TEFM, TEKT1, TEN1, TEN1-CDK3, TES, TESC, TEX19, TEX22, TFB2M, TFCP2, TFIP11, TFRC, TGDS, THAP6, THBS1,
THNSL1, THOC5, THOC6, THPO, THRAP3, THSD1P1, THUMPD1, TIA1, TIMM8A, TIMMDC1, TIPE1, TJAP1, TK1, TKFC, TLCD2, TLCD4-RWDD3, TM7SF2, TM9SF2, TMED2, TMED7, TMED7-TICAM2, TMED9, TMEM106B, TMEM107, TMEM115,
TMEM116, TMEM129, TMEM141, TMEM145, TMEM147, TMEM161B, TMEM167A, TMEM184C, TMEM192, TMEM203, TMEM214, TMEM222, TMEM41A, TMEM41B, TMEM43, TMEM51, TMEM62, TMEM65, TMEM67, TMEM69, TMEM87A, TMEM94, TMEM97, TMPO, TNFAIP1,
TNFRSF10D, TNFRSF19, TOGARAM1, TOGARAM2, TOLLIP, TOM1L1, TOMM20, TOMM22, TOMM34, TPCN2, TPD52, TPD52L1, TPD52L2, TRA2A, TRAF6, TRAFD1, TRAIP, TRAPPC8, TREH, TRIP4, TRMT1, TRMT2A, TRMT6, TRNT1, TSC1,
TSEN15, TSLIG3B, TSPAN13, TSPAN19, TTC14, TTC21A, TTC27, TTC31, TTC4, TTC8, TTF1, TTK, TTLL1, TTLL13, TTPAL, TUBE1, TUBGCP3, TUSC2, TUT4, TUT7, TVP23B, TXLNG, TXNDC12, TXNDC16, TXNDC17,
TXNRD1, TYW1B, U2AF1L4, U2SURP, UBA1, UBA3, UBB, UBE2F, UBE2F-SCLY, UBE2G1, UBE2G2, UBE2H, UBE2L6, UBE2O, UBE2S, UBE2V2, UBE3D, UBE4A, UBL5, UBL7, UBOX5, UBQLN1, UBR1, UBR2, UCK1,
UFSP2, UGDH, UIMC1, ULK4, UMPS, UNC45A, UNC50, UPF2, UQCRB, UQCRC1, UQCRFS1, URB1, USP3, USP33, USP38, USP8, UTP25, UTP4, UTP6, VAT1, VAX2, VCF1, VEGFA, VNN1, VPS11,
VPS16, VPS25, VPS28, VPS29, VPS37C, VPS4B, VPS72, VPS8, VRK1, VTA1, VTI1A, VTRNA1-1, VTRNA1-2, WASHC5, WBP11, WDFY1, WDPCP, WDR19, WDR24, WDR25, WDR4, WDR53, WDR5B, WDR83OS, WDR91,
WDR93, WFDC3, WHRN, WIPI2, WRAP73, XPA, XPO4, XPR1, XRCC1, XRCC2, XRCC4, XRCC5, XTBD1, XYLB, YBEY, YDJC, YIPF2, YIPF3, YKT6, YME1L1, YPEL1, YRDC, YTHDC1, YTHDC2, ZBED11,
ZBED5, ZBTB17, ZBTB24, ZBTB25, ZBTB26, ZBTB33, ZBTB49, ZC3H13, ZC3H18, ZC3H7B, ZC3H8, ZC3HAV1, ZC4H2, ZCCHC12, ZCCHC9, ZCRB1, ZDHHC9, ZFAND2A, ZFAND6, ZFP14, ZFP30, ZFR, ZIM2, ZKSCAN1, ZMAT2,
ZMPSTE24, ZMYM5, ZNF100, ZNF12, ZNF136, ZNF138, ZNF14, ZNF160, ZNF169, ZNF17, ZNF174, ZNF175, ZNF20, ZNF211, ZNF214, ZNF217, ZNF226, ZNF230, ZNF25, ZNF253, ZNF266, ZNF267, ZNF271P, ZNF277, ZNF3,
ZNF300, ZNF304, ZNF317, ZNF333, ZNF334, ZNF337, ZNF343, ZNF354B, ZNF37BP, ZNF384, ZNF396, ZNF397, ZNF417, ZNF419, ZNF429, ZNF43, ZNF430, ZNF431, ZNF433, ZNF443, ZNF461, ZNF491, ZNF493, ZNF501, ZNF527,
ZNF562, ZNF563, ZNF564, ZNF573, ZNF576, ZNF581, ZNF585B, ZNF589, ZNF593, ZNF599, ZNF611, ZNF614, ZNF615, ZNF620, ZNF625, ZNF625-ZNF20, ZNF626, ZNF627, ZNF629, ZNF638, ZNF648, ZNF649, ZNF655, ZNF670, ZNF670-ZNF695,
ZNF680, ZNF682, ZNF691, ZNF696, ZNF703, ZNF707, ZNF714, ZNF737, ZNF738, ZNF767P, ZNF770, ZNF772, ZNF799, ZNF813, ZNF830, ZNF841, ZNF845, ZNF862, ZNF878, ZNF91, ZNHIT1, ZNHIT2, ZSCAN2, ZSCAN21, ZSCAN30,
ZSWIM1, ZSWIM7

Experiment (factor, cell type, genome): RFX5 HEPG2 HG19
